Organism: Bos taurus
Source: Gene Ontology annotations
Aspect: cellular component
Evidence codes: IEA electronic annotation

Genes annotated directly (1):
- LRRK2 (leucine rich repeat kinase 2): located in, IEA

GO term: caveola neck
A membrane microdomain that forms a necklace around the bulb (crater) of a caveola. Intramembrane particles are concentrated in this region and cytoskeletal components, including actin, are highly enriched in the area underlying it.
Identifier: GO:0099400
Parent terms: is a plasma membrane region; is a membrane microdomain; part of caveola
